spore wall assembly
Schizosaccharomyces pombe, Gene Ontology annotations

The aggregation, arrangement and bonding together of a set of components to form a spore wall; a spore wall is the specialized envelope lying outside the cell membrane of a spore.

Identifier: GO:0042244
Synonyms: spore coat biosynthesis; spore coat biosynthetic process; spore wall formation
Parent terms: is a cellular component assembly involved in morphogenesis; is a cell wall assembly; part of spore wall biogenesis
Child terms with annotated genes: ascospore wall assembly (5)
Aspect: biological process
Evidence codes: IMP mutant phenotype

Genes annotated directly (1):
- isp3 (protein isp3): involved in, IMP PMID:40452482

Further genes annotated to more specific terms (4):
rgf2, mde10, cda1, chs1
